H3K4me3_iPS DF 6.9 (part 1 of 3)
Homo sapiens, Harmonizome dataset Roadmap Epigenomics Histone Modification Site Profiles

Set type: histone modification site profile
Association: gene-histone modification site profile associations by modification of histone near gene in cell or tissue
Measurement: histone DNA-binding by ChIP-seq

Genes (7530):
NEDD8 MYBL1 ELP4 FANCD2 DHX34 RBL1 TMEM44 ASCC2 BSDC1 CENPP RDX NEIL3 CFAP100 MIR4634 LHFPL1 MARCHF6 LOC200726 GUSBP1 PDE6D FAM204A EMC8 POLD2 PDGFC ARHGAP31 NMRK2
SDHD SRM SIMC1 CREB3 NUDT6 RBX1 CHKB ZNF488 LOC100133315 SNW1 ZNF554 RFTN2 FTSJ1 AIFM2 PLEKHD1 EIF2B1 THRB ERGIC3 RAB35 HASPIN KMT2A ERCC1 ACSM3 ZDHHC14 LUZP2
GLUD2 RENBP CSNK2A1 STK11IP SMARCAD1 ERBIN MYO9B PRSS3 VRK3 FN1 NUDT21 RAMP3 LOC728819 BCAS4 FCSK SLC4A1AP STAM2 NLK LOC284798 PWWP2B CYB5R2 CCPG1 DDX5 OPRK1 BTBD6
GJD2 SMCO4 INIP KIF5B MIR4530 XRN1 COA4 ZNF592 TTC14 NDUFS1 TRAPPC6B TM6SF1 SLC25A32 PRSS12 ZMAT3 VWCE EFCAB6 USP24 SLC15A3 ALDH9A1 TRAPPC11 USP35 REEP3 GRPEL2 ADORA2A-AS1
DPYD ANAPC1 MRNIP SNORD76 CIAPIN1 HMGA2 PREP ZSCAN30 INTS12 AEBP1 XRCC5 CYBRD1 CLDN23 FLCN ZFYVE26 TBC1D25 CFAP36 LOC100507564 HDAC9 TEKT4 SLC35D3 WASH2P PTCD2 TRAIP CHERP
SLC66A3 SH2D4A KIF21B PHF14 SHOC2 COMMD6 PLOD3 GFPT1 CLPTM1L GART NPY2R TOM1L1 NSUN3 CGRRF1 DPH6 MIR4638 VPS37B CBFA2T2 ZNF397 LINC00526 RGS22 PDHB XRCC3 DNAAF10 MIR4683
ALKBH6 ARPC1A RIMOC1 CHN1 WWC2 NKRF ZNF823 PHF20 DCAF10 JMJD1C SLC75A1 SHC3 AHSA2P NCK2 CDPF1 HTR7P1 TMEM68 ANKIB1 KCNS2 SFXN2 GNPDA1 SPATA24 RPS13 KLHDC3 MAPK9
ZNF324 GALNS STEAP1 VPS28 CELF4 NSDHL LAMA5 GMPR MED30 TCF15 SAMD1 GTF2H2C C16orf46 ANKRD17 NUDT7 RHOBTB3 PLCL1 PDE7A KLF10 APEX2 PSMD2 CLCN3 BHLHE23 GNB4 SH3YL1
AIRE THAP6 C2CD3 C3orf80 ZC3H6 CEP152 CATSPER2P1 SLC29A4 PCIF1 ZC3H8 CSPP1 LINC02913 EXOC2 PSMB7 SNORA13 MIR4787 DEF8 RAB30 NRSN1 OTUD4 ISY1 SNF8 MRPS17 VPS45 TFPT
LOC441601 ARL11 NGLY1 LRTM2 SPA17 CYP7B1 SMIM11 DDX11L2 JPH1 MYZAP RSL24D1 ZNF264 RALGPS1 EGR3 NDUFB5 VAMP7 ITGB3 RPAIN MTNAP1 MZT2A TMEM8B RPL23AP82 STK32A GTF3C6 MCM2
NECTIN1 SCML1 GRTP1 CAP1 RPL17 YIPF6 DOCK7 NME9 DENND6B NHLRC1 RNF121 ATG5 ADCY2 TMEM67 ANAPC16 ZBTB20 RPE ATG3 MACO1 KANK3 ITPR3 GINS3 KLHL42 SHROOM2 RPL7L1
RXRA MIR1282 ZC3HC1 PNPLA4 UTP4 SPRYD4 TPR ARHGEF16 SLC3A2 PTRH1 WDR37 PNPLA5 DHX35 PPFIBP1 SCNN1G DDX49 SIK3 RAB14 ANKRD12 GORAB ATOSA GPR63 FAAH2 DZANK1 TARS2
AXDND1 BTF3 C8orf33 PCM1 LENG1 PTGR1 SMARCD1 PON2 EEFSEC KMT2E PTTG1IP AHI1-DT FRYL TYK2 PTGS2 MMGT1 GTPBP4 NPHP3-AS1 KRT18 CLIP4 SMIM13 RUFY2 SAXO6 LOC100129518 ZNF620
PEX39 CPLANE1 FAM110A MAPK4 OCIAD2 ZSCAN23 TOX EFEMP2 NEXN SMCR8 DCAF17 MON2 STRADA MYCNOS SLC16A9 SIAH3 ZNF43 DOK5 TBC1D22A MEA1 MED26 RUNDC3B PGAP3 GNS USP51
BICD1 PSMC6 RAI1 DHPS MAPK8IP2 PTER TTLL7 INTS10 GBE1 SLC2A4 VIPR1 HTR6 ZNF564 SF3B1 SHISA9 PPM1L PPIL6 GPATCH11 SNRPD1 PIKFYVE PRKAR1A ZNF621 FUT2 MSI1 JMJD6
KLF11 GAREM2 OSBPL1A WDFY3 CPAMD8 ARIH2 HMGCR ZNF32 REXO2 POLR1H MUS81 B9D1 LRIG1 AMZ2P1 MEIOB CCDC39 SLC38A9 ZNF141 KIF13B CIB2 RASSF4 TRIAP1 CAMK1G FANCI BMP7
NUDT16 MPHOSPH10 PPP1R14D ACRBP FRRS1L NKD1 ZNF385B ADK SLC35G1 WBP2 PRPSAP2 XPO6 NDUFA9 ST3GAL4 GET4 TMEM143 EDEM3 AK9 FAM86B1 SIRAL1 RPL23AP7 ASH1L CADPS2 SLX4 FAM53A
BICC1 SELENOF PRMT7 SFSWAP NRXN2 HYCC2 NPTXR ANKRD13D LOC100131347 SLMO2-ATP5E ZNF572 SLC27A4 AGBL2 GMNC WDR59 TAF15 MYL9 SCO1 PARD3B TMEM185B RBM4B BIRC2 PGM5 ZC3HAV1L MIR4453
NICOL1 RPS6KA6 CXCR4 MCMDC2 AKAP10 AGO3 EXD3 LIMCH1 ASXL3 XPO7 GLRA3 ZNF302 CEBPA ATG4B BHLHA9 PTAR1 SH3BP5L GRK7 NDNF CTSH PHOSPHO2 PRDM1 CNTNAP3B FIGN NAA50
INKA2 R3HDM1 MTM1 ZNF10 DCAF15 M6PR DIP2A IFIT5 HEYL STK38 EID3 CFAP300 LOC100289361 CDKN2AIP ARRDC1 S1PR3 CIMIP2C KCTD21 CTAGE7P RMI1 SNRPG SRRM4 SART1 RAPGEF5 DBNL
PCDHA2 OAZ1 ZNF816 NANS LAMTOR5 TPP2 RAP1GAP CCDC122 ZNF664 ATP11B CEP164 CDKN1C ABCC8 SECISBP2L SNRNP27 OPTN SLC25A19 TIMM17B CDC37 TEDC2 TESK2 ZNF138 PARPBP MAP4K4 USP3
PLAAT1 CCDC62 UQCR11 CILP ADAMTS18 MED28 RASSF3 TMEM116 ST13 CIRSR KIAA0040 TCF3 MTUS1 POLA2 ASCC3 TRAF6 HPD POR DAP CLSTN3 DNAJC19 PRKCH UBL4A SLC19A1 RUSC2
BOP1 ORMDL1 LINC00471 SASS6 HBA1 PUDP MTNR1B GIN1 MPZL3 NCOA7 TMEM208 FBXO32 FMO5 PRUNE2 ARPC4 SLITRK5 ANXA7 GPSM1 BBS12 TWSG1 PLAAT5 LOC257396 SRP14 EIF1AD PREX2
GRIN2D CBLL1 LRRC47 ZFP90 LINS1 GSTK1 ANXA2 CLCF1 TOP6BL PIH1D1 POLDIP2 OGFRL1 LOC283683 PLK3 FGGY DIXDC1 TDRD9 KRT7 HNRNPK KDM2A CKAP5 ZNF565 GPR19 DNAJC5 HSDL1
MRPS27 SEC14L1 METTL9 ATR HLA-L GNB1L ZNF747 CELF6 CTNNAL1 RAB21 TMEM53 MCFD2 KIAA0930 RAD23B COA1 NOP2 C1RL EMD MMP25 JAK1 ZNF664-RFLNA FRG1 PEX26 RNF115 ARL2BP
IL6ST ITM2B OTOP3 GP9 ERLIN2 SWI5 RMDN3 CYTL1 SCAMP4 CDKAL1 MIS18A ROM1 RECK DISP2 UBFD1 EI24 ARL2 PNKP LOC100505715 ITSN1 MEAK7 TASOR ENTPD4 TTF2 WDR26
RWDD1 SVIL SNX25 TMEM138 CEBPZ SH2D3A AMN1 TOMM20L AURKA JCAD CADM4 STAT5B IGF1R TIMM29 NPAS2 PPDPF HERPUD1 SYNJ2BP-COX16 GALNT17 VAV2 FAM114A2 TEX2 NUP133 TMEM117 SLC47A1
AP2A1 CHRNB4 SCG3 LOC100288181 HSPA5 RALGAPB RAI14 PBX2 ZNF91 CCDC88C CHURC1-FNTB NXT1 MPP3 SENP1 ESD TMEM209 CDC5L SMIM24 GMEB1 UBTD2 C9orf85 METTL25 ZNF41 SLC11A2 DCPH1
WNT3A DPY19L2P2 HOMEZ IQGAP3 PPP1R9B ZNF318 MNS1 GPR27 ANK1 TMPRSS2 PRDM10 INSIG1 ABCF2 MCUR1 TMED7-TICAM2 PRRX2 SNAP25 TMEM82 MIR302A ETFRF1 LAMA3 ISG15 NHSL3 SMAGP GNAI1
JUNB NOC4L FNBP4 PIGV ARPC1B CDS1 SH3BGR TAB1 TCAF1 PIGP LVRN SUPT3H YBX1 COL4A2 ASPHD2 COG6 DENND4A C6orf52 TRPV3 PTK7 CFAP119 NAF1 PPIH ISOC1 RAB22A
GOLIM4 MRPL14 SS18L2 ZNF221 UGDH HIGD1A MAP3K3 UBE2E2 FRMD8 VPS13B POPDC1 FLJ30679 RAB38 DCTN3 MIXL1 TTLL3 TMEM128 CDK13 NGF RAD9A MAGI1 LAPTM4B POMP CHKB-CPT1B SRD5A2
THAP1 OSTM1 TRMT10C LOC646762 STRN4 RSRC2 AHCTF1 CAGE1 ZBTB44 SYNC ZNF667 ANXA6 PEX11A ERICH6B TRERF1 PINX1 LRRC10B ZBTB45 USP25 ZFP30 KCNH3 ZFY LINC00115 SAP30 RIMKLB
MIR203A CCDC174 PDZD4 RBM38 RAB31 TMED5 LOC554206 TBX20 ZNF655 MIB2 SLC25A51 LSM3 TBC1D31 PLPP6 FBXO42 GTF3C5 COX7A2 CCNE2 EPG5 GPR83 LRRC8E PDE1C WDSUB1 MICOS10 LOC728752
TCTN2 HSD17B11 PITPNB NMBR GYS1 FOXO3 SPATA33 ZNF222 C1GALT1 INPP1 ALDH18A1 CACNA1E GRK4 ORC6 EYA4 GREB1L LY86 TCAIM MIR3909 PAPSS1 TMEM176A FLT1 ECD ZNF527 MAP2K5
NME4 LOC100294362 CENPW TBC1D7 TBC1D23 PCMTD1 ZNF561 SCYL3 ZNF334 ITGA8 LTA4H LHX9 KAT6A EPS8L3 CSMD3 SNORD115-43 ALX4 THG1L SLC16A5 NFRKB EEPD1 SDF2 SCN8A H2BC26 ZNF234
LIN7B MATN2 WDR5B SNORD125 FAM111B MIF4GD PEBP1 TM9SF2 SEC24A RCBTB1 SPTB FGFR1OP2 ACOX1 TTC23L SOCS5 LOC643542 MLYCD MCTP1 TSLIG3A INTS8 LARGE1 CLPB NTN4 COL15A1 ZNF257
RBM34 SYNGR1 MOCOS GEMIN8 SAMD8 CDC25C AVPR1B MGST3 CSAD LINGO1 PIMREG PHF1 DEPDC5 CNOT3 ACYP2 RBPJ PTCD1 PDK4 CCND3 ADAMTS1 SH2B2 XRCC1 NUDT14 SLC2A8 CSK
GSTA4 CCDC171 DNAH14 VTRNA1-3 GOLGB1 TSN RPL15 EEIG2 SSC4D NIPSNAP3B DUSP26 SMAD3 SLC71A3P RAD51 DNAJC22 PRXL2C CLPTM1 TLE4 SLC27A1 HACD1 DYNLT1 FBXO17 GM2A CALCOCO2 NOLC1
EXOSC10 TIRAP RAMP2 SMYD2 FABP5 MCPH1 ZNF862 LOC643770 XPA RABEPK CSRP2 FAM24B MED13 CEP70 ZNF398 TCEANC2 CCDC102B C1orf74 CYP2S1 ZNF774 DNMBP CASC15 MIR375 MAP2K7 IFIT1
CEP162 NLRP14 JOSD2 NSMCE1 HPS4 KLHL18 PPIB RAB9B BRCA1 ACOT12 CCT6A NALF1 FAR1 RPA1 CHAMP1 ADAMTS10 C5orf22 ACTL6B CYRIB P2RY2 APOOL SPATA6 WDR17 LRPPRC FAM149A
NPNT DUSP6 C15orf40 RNF217-AS1 RASGEF1A KANK1 IQUB NME6 KIZ TMEM220 DACT2 RIOK1 RALBP1 NARS2 RAD52 LRRC40 SEC11A RPS10 SESTD1 ARHGAP22 SLC33A1 CARMIL1 ADCY8 TIGD6 APBB1
LENG9 MTRFR LYRM2 CWC15 HADHB ABCC5 KNL1 TVP23B LRRC55 HYKK COPZ1 TXNDC16 LRCH3 PDCD1 RTF2 SUGT1 MOB3C SLC35B1 SEC24D PCOTH ERI3 RIBC2 WDR62 ASB7 MDK
HAAO PAG1 ZNF431 PRR11 BCCIP FKBP10 COCH EPS15L1 BASP1 ZNF708 RIC8B TMEM232 SLC12A2 EFNA1 WDR7 PYGL POLR3C KPNB1 PPP4R1 NID2 HECTD4 SLAMF8 PDCD10 RDH5 KIDINS220
S1PR5 MSL3 TBC1D29P CMTR1 REEP6 CFAP74 NUP214 SH3BP1 PMVK SELENOO RNF8 IFTAP CKMT2 LRRC15 THAP10 ALDOC ANO1 ARPC5 TRIM6 MATCAP2 MTFR1L C1orf53 ZNF322 CCSAP PIBF1
MACROD2 EFHC2 PCDH8 ABL2 SCNM1 ZFPL1 DDX42 PCGF1 GRK5 ROMO1 ATXN1 LOC100505549 TICAM1 PCTP FAM20A MED22 PBX4 UBE3B RFX4 PPP1R13B USP53 MAP3K5 ZXDC LRTOMT LOC439994
ATP8B3 NCAPD3 DSG2 THAP8 HSP90B1 LINC00467 KIFC3 LINC00475 DOLPP1 SERHL2 ZNF252P RAPGEF6 FAM120C MIR3652 EMC10 PRRG3 NEDD8-MDP1 MIR3960 CUL9 MFSD6 SMC5 MAGI2 CDYL2 MTCH2 AMIGO3
ZNF846 AKAP11 SDHAF4 ZDHHC6 MIR3677 FAM227B KLRG2 VAX2 ZNF420 TIFA STYXL1 TADA2B WWTR1-AS1 TYRO3P RHBDD1 ARSA AP1M1 HFM1 CHD5 SPAG16 CENPV MTMR1 SRRM3 VMP1 ITGB1
PURA RABGAP1L LOC100630918 TNFRSF25 KTN1 ZNF280D LOC100132352 SCAP EPRS1 ECRG4 YPEL1 UQCC1 MIR150 ADCY3 GABRB2 SORCS3 ZNF184 HIRA NDUFAF2 ARK2N PRKN CAMK4 CELSR1 LRWD1 PDAP1
PDE4DIP YIPF5 DENND10P1 ZNG1E ATP2A3 MTCL3 GSTZ1 SHANK3 BRAF MED11 FOXA1 MAP4K2 ACTR3C SERP1 PSKH1 PDE9A BIRC3 ANO6 ZNF670 FBXO48 VKORC1L1 PHIP RAB1B RWDD4 RABGGTA
TBC1D2 MOAP1 ADCY6 COA5 BHMT ATXN10 GLS2 RPP40 MOXD1 INTS9 SLC26A2 ERLEC1 NUP107 TOMM20 UBXN8 NPHS2 HUS1 ZFTRAF1 MAPRE3 C3orf18 LRP2 RDH14 NOXA1 HSPE1 FASTKD4
ZNF155 TXNDC5 PREPL IL10RA ANKRD36B RSPH14 MYLK CHMP5 FLJ36000 URB1-DT TINCR MMP2 CCNT1 CAPN5 POU5F2 BARD1 FNDC1 SLC39A9 SOX21 TBXA2R MIPEP ITPA RIPK4 FSIP1 GLYCTK
FREM3 LY6H ZNF584 PDGFRB NTSR1 INPP5K CYB5R5 VEZT GMIP B4GALT1 AGK TXN2 TMEM203 TUBB4B PHKA2 SNRNP200 GLB1 LCLAT1 GNG11 NUDT2 VPS39 EPHA6 RUNDC1 TUBG2 AMOTL1
STK10 ORC2 GOLM2 PDHX IZUMO1 SMIM43 PLEKHH3 CHRDL2 C1orf56 CEP19 ZFPM2 KCTD2 SPTAN1 NDUFB3 E2F2 SLC25A23 CHGA TRAF3IP2-AS1 ZNHIT3 HNRNPUL2-BSCL2 THADA ZNF333 FANK1 ARHGEF7 PARD3
ELP3 RHBG EP300 MTDH PPM1G PKN2 LOC100289561 SELENOP MCRIP1 TCEAL3 CHORDC1 ZFYVE16 STARD3NL SESN3 MAFG-AS1 TBC1D10A USP18 MIR4726 MRPS7 ZNF546 GCOM1 ABCA5 TMEM185A TMED8 VPS18
NADK2 METTL2B NDC80 H2BC5 GFM2 TIGD4 SCAND2P BAG5 SLC35A2 EGFLAM MIR762 E2F6 PRM2 UHRF1 FAAP100 TRIO LRRC4 TTLL1 C4orf46 PSMD5 DICER1-AS1 CCDC47 DESI1 SMIM15 SIK1
PACSIN1 CREG2 ACAT2 SAMD10 CMC1 CCT6A3P ATG13 RLN1 ZNF781 CLMP ZBED8 BCL2L1 IFNLR1 IFT56 HP1BP3 PDCD2 MTMR11 NCSTN PRMT9 SLC38A6 SNX33 EPN1 ATG4C ZNF512 NAPRT
EYA3 FSTL5 IK EPDR1 MOCS1 DYNC2I1 MPHOSPH6 TPRKB LYN DGKZ SPPL2B ZCCHC14 MBOAT1 SELENOS MEX3A DOLK CCDC134 MYH14 ALG6 HES3 SLF1 THAP7-AS1 DNAJC24 RTL4 SLC25A16
C1orf115 RIOK2 TUBGCP3 NRGN H2BC14 ORC1 STX7 C11orf24 POLG MTOR LOC389705 KANSL2 SLC18A3 TNRC6B POMZP3 NCBP2 TCP1 UNC5B SEMA4A DHX57 DNAI3 ERVMER34-1 COL4A4 PTRH2 CENPC
RWDD2B ZNF710 MIR3184 SV2C DENND1B NDUFAF8 BRWD1 CCDC13 C1QTNF2 CIBAR1 P4HA3 RABEP1 BRD9 SS18 MIOS SLC35E2B ICAM1 SUCLG2 DDX24 PDE8B KCNK13 PYCR3 UBE2N SYNPR MIR933
IBTK NXPH2 INPP5E POU6F1 ARL1 PHF20L1 CCNG2 LRRC34 C21orf91 PXK GABRA2 LONP2 NTN1 LMF2 PCDHA10 PAN2 PCDH7 INO80B ELP2 TWIST2 APBB3 LRRC75A MARCHF11 PLEKHA1 TMEM183BP
RO60 OTOP1 VPS41 PDZD11 CDC14B PALD1 B3GALT5-AS1 NDUFB6 HBM SLC35A1 NAP1L2 CTNNBL1 CCDC34 AGO4 SYNDIG1L GNAQ COLGALT1 RBM12B-AS1 LASP1 GTF2F1 CYTH1 KCTD19 SLC35A5 LPAR1 DPY19L2P4
LYPLA1 FBN1 GINS2 UTP20 DDB2 SKOR1 LRRFIP1 LEPR SUSD3 SUOX TMEM179 CNTLN EPB41L4A-AS1 EBP EYA1 COMT RHOBTB1 LYRM9 BCL2L11 PAN3 C5orf24 RPS6KA2 ALDH5A1 NUP88 SNORA26
CIDECP1 SREK1 MTX2 TUBE1 POFUT3 LIN52 PTPDC1 MCRS1 UBR4 OSCP1 LSM1 EDC3 MASTL CCSER1 SSBP1 DPH3 SQLE RASD1 ERMP1 NUDT9 HS3ST4 PAF1 TUBGCP5 PMS2P5 CD8B
CTNNA1 PSMC4 DNER RPAP1 CFL2 IRS4 MIR31HG GRB2 GGACT SMARCA1 CUX1 CTDSPL H2AC25 RIPK3 RAP1A GNG5 EXTL1 MIR4521 FRY MSTO1 NEK2 LUZP6 PCNP SLC6A11 TXNDC11
BANF1 ENOSF1 RPL27 ANKS3 PTPN14 ATG2B PACC1 MIR4482 ORMDL3 GOSR2 TATDN3 SHISA2 LYSMD2 PRDM10-DT SCTR USP49 HOTAIRM1 AUTS2 EIF3B SGPP2 SEPTIN9 ZNF232 SMIM26 SLC7A6OS NEK6
KCTD6 PPP1R3F ZFP28 RSL1D1 GAS2 MAGI3 TGIF2 RHOQ ZMYND19 KHDRBS2 MERTK IL27RA CTSL KCNIP4 LRFN5 TBCD EEF1AKMT2 DENND2B ZRANB2 MTG2 TEKT3 DNAJC3 PINK1 ABCC4 UBN2
IRX3 SYDE2 TBC1D13 OPRM1 CSPG4 PALS1 CYB5B OBP2B SURF4 RBM42 LINC00339 TRPV4 ADAM19 BLM ZNHIT1 GSTO2 ABTB2 ILDR2 CYB5D2 SNX6 ESR2 ACVRL1 FANCC RSBN1L SLC38A3
CTU1 SLC35E2A PIH1D2 C2CD2 RNF32-DT PHF21A PAQR8 HERC5 MIR4767 TXNRD2 GLT8D2 RABL2B DTWD2 TSPYL3 SLCO2A1 BORCS7 ZNF709 GPAM PAPOLA ERGIC2 RAB4B-EGLN2 KRABD4 RBP4 PRSS23 FIG4
KIF2C EEF1B2 SLC22A16 INTS4 HNRNPA2B1 COX11 ERBB2 LOC285626 DEPDC7 TES ATP2A2 MAD2L1 DEDD CLASP2 RBP7 CTF1 PRMT1 GPR12 TTLL12 ENTPD3 NAA25 TMEM45A MIR4515 HSD17B7P2 ESF1
ANKEF1 NKAIN1 RBM33 ELMOD2 UNC50 BLOC1S3 MOSPD2 FOS SPAST CCNB2 DESI2 PGS1 CR1L KCNS1 MON1B GOLGA7B ZNF16 KIRREL2 MBD6 BTBD10 PURG TRAF2 HECTD3 SNORA9 HCK
LINC00304 ZNF597 SORBS3 FGF5 FBXL6 FBXO5 AHCY LOC286059 TMEM161B BEND6 ARC GK SLC25A12 ARHGAP42 CGAS LMBRD2 WRN PRRT1 SMARCA2 NBEAL1 ZNF586 TRAP1 GCA ALOX12 TARS3
RBM47 RPL37A MIR219B EXOC3 EIF3E LOC339803 CHIC1 ZNF365 EMG1 ATP8B1 WNK3 B4GALNT3 PRTFDC1 LRFN3 SDHAP3 CNN3 DNHD1 MYH10 GUSBP2 MIR1286 BLZF1 CRPPA VMA21 ICE2 AMFR
KIF21A VIRMA SLC46A3 RNLS GAR1 SNORD115-27 FIP1L1 MPC1 HTATSF1 RGMA TTC28 SMAD5 RAMP1 MDFIC BCL2 EPHB2 HDLBP TRIM37 ST7L PFDN1 ABHD5 GTF2F2 EID1 RRP36 DEMA1
ATP5PB TTF1 IWS1 MIR760 KATNAL1 RNMT CBX6 DDIT4L TEN1 SPC24 DUSP1 MAML1 LOC440700 TBL1XR1 ZNF829 GPKOW C3orf70 ENPP5 MSX2 GPC1 WDR6 THBS4 IFT70B SNORA50C RARB
CDHR2 FARSB LOC645513 HDAC11 ZNF663P NOS1 C1QTNF4 STIMATE ZNF345 SAP30L PC KTN1-AS1 TBK1 MPV17 SPC25 TMEM132E LRRC32 RBFOX3 HSPA14 METTL6 PIGM PPP4R4 TSG101 CHTF8 BDKRB2
MYRIP FOXRED2 CAVIN3 PLCE1 PIWIL2 HSPA12A ZNF836 SLC36A4 ZNF767P NCCRP1 NSFL1C ZNF530 LOC100507501 C1QL1 ENTR1 CDKN2B PTPRD ZNF484 ZDHHC7 NQO2 RPL26 RWDD2A CNDP2 N4BP2L2 ARB2A
FNDC3A RCN1 PABIR1 TRPM3 PSME3IP1 GFOD1 VANGL1 FBXO45 PACRGL PHACTR4 HS2ST1 SH3BP4 SKAP2 RBM22 CDK2 RBM26 PIK3CA ZNF630 TMEM250 SLC7A1 GABRQ FIGNL1 ADAM23 KBTBD3 PUM3
PPP1R7 TLL2 NID1 SART3 TMEM239 OSBPL6 ZNF92 TIMMDC1 TAF1 ZNF821 MEGF11 TMEFF2 ZFP41 MIAT KCTD17 ZSWIM7 RPS6KA4 PPT1 HMMR COG8 RPIA NPAT XRCC4 CYB561D2 MRPL46
SEM1 INSR WNT7A RUBCNL ZFYVE9 PARP15 WNK1 DNPEP UBE3D ESPN NDUFB1 MSRA L3HYPDH CCKBR DXO MOGAT1 CCDC85C ZBTB25 ASL NKAIN3 DNAJA1 TSR2 SNX7 NIN PACS2
CHRD C10orf88 PHB1 UEVLD RAD51D AASDHPPT EMBP1 MED7 ZNF436-AS1 MEX3B IMP4 SPIB INTS15 TPP1 CLN8 ODAD2 PPFIA1 USF3 MDM4 SYPL1 LHFPL3 OXNAD1 CYP26B1 TRMT2A ZNF223
KLK5 PCSK9 SAMD12 POLRMT CXCL1 TTC39A DYSF GJA4 ZRANB3 FGFR4 STON1 ABCB4 DLK1 TMEM50A RPP30 GOT2 CMYA5 BRSK2 ENTPD7 DNA2 CXCL3 UACA SSH1 TST ABTB1
ATOX1 RNF167 TBXAS1 HAGH ZNF669 CA8 BRIX1 MIR1281 TIMELESS CPNE8 RMND5B EZH2 PCDH9 MT3 ZNF544 LSS MMUT RAD18 ACADL UBA6 DNMT1 B3GALNT2 TTLL4 TMC6 TMX2
FABP3 ATG9A MED23 NR1D2 LPAR2 ATP5MK ATP5MC2 DNAJC10 WDR48 TOPBP1 ENTREP2 SLC47A2 SSTR4 PLXNA2 ABCC10 NUDT3 KCNMA1 MRPL18 MAPK14 TCTN1 GABRG3 NMNAT1 SCRN1 JHY LOC389033
SLCO3A1 BAG2 CHLSN SERGEF KIN TEP1 CNIH1 SLAIN1 ABCB8 MAP3K21 HIBADH DAGLB DEUP1 UBE2J2 BLOC1S5 EFL1 PON3 SCAF8 ZSWIM6 PROCR PNISR HECA HEATR5B CREB1 SFRP5
NPHP4 TFIP11 HYAL3 SUPT6H ABCE1 NADSYN1 MRPL4 MIR1539 LRRC30 SNX4 UTF1 RPS6KA5 MTCP1 BLTP2 AHI1 NCLN XAB2 FASN OXCT1 ALKAL2 CEP350 HS6ST3 FAM117B PDGFD RSPO1
HMGN1 ESRRA PHTF2 SLC35F1 SLC25A25 SPCS1 ADARB2 BTD TMF1 CYP1B1 LOC285074 TTLL5 B3GLCT ATG4A NDUFAF4 GTF3C2 ZNF528 LOC100499484 CBX4 EMP2 CTNNA2 ZNF773 ELAPOR2 MRPS9 MCF2L-AS1
SH3KBP1 IREB2 ARHGEF5 TXLNG PHTF1 MIR4497 XRRA1 WWC3 MAP3K8 GTF2E1 FAM86FP TFB1M STPG2 ALOX5 IQCB1 MIR367 COPB1 CD99 LINC00612 PAICS QTMAN BLVRA STAU1 MAD2L2 GKAP1
CNOT9 DYNC1LI2 ZNF799 CARD10 TCF7 FRG1BP MYOCD MAPKAPK5 DPCD TMEM9B PSME4 ERICH3 DIPK1C ZNF441 ZBBX MIR4523 MMP15 MIR3153 RBM11 TEPSIN LRRTM1 C14orf39 MIR657 LINC00862 TUBBP5
IL12A COMMD9 RIN1 ARPIN-AP3S2 NANOS1 UGCG NSD2 ZNF267 ZNF230 ZNF721 HABP4 GLE1 SNED1 AQR TRABD2A LOC100507373 BUB1 RIMKLA DRD5 SLC9A6 SLC48A1 RPS6KB1 CEP85L TIGD1 LRP12
TNRC6A SYT14 TULP3 BTBD2 KCND2 TAF3 GIPC2 FBXO30 SPNS1 IRAK4 LOC100287944 ZNF133 PPWD1 ST6GALNAC3 RUVBL1 PCDHB15 DRAP1 PLXNA1 CC2D2A WASF3 NPHP3 CPXM2 BTAF1 ROCK1P1 RIC1
CCND2 TRIP6 SANBR MTMR14 IMMP1L YBEY RSPH4A MANBAL RAB3A MRPS21 SCML2 OGDH OCRL FAHD2B LNPK SON EEF1A1 GJB2 BABAM2 CIDEA THYN1 ILK ANKMY2 SFXN3 STRADB
KIAA1958 SYBU PPP2R1B FLT3LG ATF1 SEL1L3 NUTF2 NDE1 GDF7 MMAB HCFC2 EIF2B4 TAF4 MIR574 NENF SKIC3 TSGA10 LRRC41 CBR3 SGF29 ZNF239 PRR29 AP3M2 ZNF160 THAP5
CMSS1 TMEM37 CCDC15 FGD3 KIAA1328 SNX21 PEG10 SNX24 TBC1D20 PPARD UBE2D4 NCAPG STAT6 POLI ZNF254 UCHL5 SVOP SNAPC1 PHETA2 RTN1 ZFP91-CNTF PLXNA3 RNF34 PRAC2 ARRB1
SMUG1 TUBA8 KCNT2 QTRT2 FGF22 PGAP1 GPN3 TMEM42 ATF6 CEP43 IQSEC1 TAF9B NFU1 SLC4A4 TMED2 CRLF3 SLCO4C1 BOLL STK36 SGCE DOK1 RGL1 UBR1 SMARCC1 LANCL1
RSF1 TMEM198B ZNHIT6 ABCD3 TTC7B LAD1 TARDBP TEAD3 LOC643201 ATM LOC654342 LRRC57 MRPS24 RELB CRYZ HSPA13 SLC52A1 ME1 CFAP251 SCN9A H6PD SEPTIN8 ADRA2C ADPRH RAB5C
PAFAH2 TLE2 HAUS8 SDCBP ENPP1 BPHL LOC100289511 MICAL3 DYNLT5 ACTR5 COX4I1 AMH RPS6KA3 IGFBP6 DHX8 NPFFR1 PRKY NUDT16L2P CCNC BMP8A CNTN5 AZI2 DOCK11 MIR371A PSEN1
DNAH12 IRAK3 TMEM171 TMCC1 KPNA1 UFSP1 ATL2 PAIP2 MYO3A RPPH1 EPC2 ST3GAL2 CEP131 ZNF28 TMEM120A EMB NOP16 SLC41A1 IDE MRPL19 NIPBL FANCM TSC22D3 ERCC6 PILRB
ERN1 GABRG1 ITGB3BP ATXN7L2 DAG1 MARCHF4 FRMD6-AS1 ANKRD30B RRP7BP CTNND2 NPHP3-ACAD11 PEX6 LOC374443 ODC1 ADGRV1 KRAS COL7A1 CYB5A ITIH5 LOC339529 MRPL15 ANKH DPP9 NDUFS4 GOPC
ADAM32 KCNH7 ZNF362 CYP39A1 PEX5L PDK1 RTRAF LPIN3 PGM2L1 SYNJ2 SEC62 DNAJC9-AS1 ACBD4 FBLIM1 SCAMP2 DIS3L2 TEX30 RGCC RANGRF KL ADAP2 SLC52A2 DOCK8 EXOSC6 ARL15
RHBDL1 YTHDF3 RYK PBK MIR4785 PLCXD3 TLE3 WDR25 TMEM126B MAGEH1 TMEM266 ZNF660 PPP1R14C ANTXR1 RELT C21orf58 UQCRC2 PIP5K1A SMC2 MINAR1 AKTIP ZNF560 SETDB2 PIEZO2 PARS2
TXN ENOX1 LOC148709 NPC2 ZCCHC10 BBS4 ARL6 MED8 BMP8B CBX5 ARAP2 MZT2B BBS1 ANAPC15 ZNF213 RELA HPGD RAB18 MIR3180-5 MFAP1 TSEN2 SPTSSB STX16-NPEPL1 FLVCR2 KDSR
